Organism: Escherichia coli K-12
Source: Gene Ontology annotations
Aspect: biological process
Evidence codes: IDA direct assay; IEA electronic annotation; IMP mutant phenotype

Genes annotated directly (3):
- araB (ribulokinase): acts upstream of or within, IDA PMID:5336963
- araD (L-ribulose-5-phosphate 4-epimerase AraD): involved in, IMP PMID:13890280; IEA
- sgbE (L-ribulose-5-phosphate 4-epimerase SgbE): involved in, IEA

GO term: L-arabinose catabolic process
The chemical reactions and pathways resulting in the breakdown of L-arabinose, the L-enantiomer of arabino-pentose.
Identifier: GO:0019572
Synonyms: L-arabinose breakdown; L-arabinose catabolism; L-arabinose degradation
Parent terms: is a arabinose catabolic process; is a L-arabinose metabolic process
